microRNA set: RP11-95I16.2
Species: Homo sapiens
Database: miEAA, NPInter mature

microRNAs (1):
hsa-miR-665
